Organism: Canis lupus familiaris
Source: Gene Ontology annotations
Aspect: biological process
Evidence codes: IEA electronic annotation

Genes annotated directly (1):
- SPHK1 (sphingosine kinase 1): involved in, IEA

GO term: regulation of endosomal vesicle fusion
Any process that modulates the frequency, rate or extent of endosomal vesicle fusion.
Identifier: GO:1905364
Synonyms: regulation of endosome vesicle fusion
Parent terms: is a regulation of vesicle fusion
Regulates: regulates endosomal vesicle fusion
